Organism: Homo sapiens
Source: Orphanet rare diseases and associated genes

Associated genes (2):
- CTNNB1 (catenin beta 1): disease-causing somatic mutation(s), PMID:24413733
- BRAF (B-Raf proto-oncogene, serine/threonine kinase): disease-causing somatic mutation(s), PMID:24413733

Disease: Craniopharyngioma
A rare neoplastic/endocrine disease characterized by benign slow growing tumors of low-grade histological malignancy (WHO grade 1) that are located within the sellar and parasellar regions of the skull base.
Identifier: ORPHA:54595
Parent terms: is a Genetic endocrine growth disease; is a Rare nervous system tumor; is a Rare endocrine growth disease; is a Pituitary hormone deficiency of tumoral origin; is a Pediatric nervous system cancer
